superficial stratum of Pal
Mus musculus (genes given as human orthologs), Harmonizome dataset Allen Brain Atlas Adult Mouse Brain Tissue Gene Expression Profiles

Set type: tissue
Association: gene-tissue associations by differential expression of gene across tissues
Measurement: gene expression by in situ hybridization

High expression (674):
NDRG4, CACNA2D3, PPP1R2, INTS12, ZBED3, SLC1A7, ARGLU1, RYR1, OTOF, AREL1, INTS10, WNT2, HFM1, PCDHGA7, ELMOD1, GPR83, PTTG1IP, SLC43A1, HIRIP3, ERLIN1, PRM3, PDE10A, TMEM213, C1QTNF7, SH3RF2,
RGS9, DNMBP, NRP2, COX15, PDE8B, WFS1, BCR, EFHC2, CHRM4, CA11, GPR152, OSBPL8, HHIPL1, ELAPOR1, SLC30A2, FHIP2B, DRD1, CD3D, STIL, SRPK1, TMTC1, WNK4, SPTBN4, STRN, CCM2,
PRR15L, RPS6KA3, ARL13B, RASGRP2, PCDHA6, CACNA1H, NR2C2AP, FCHO1, CNFN, FILIP1, GUCY1A1, INF2, RPS6KA4, TRERF1, LINGO3, DSTYK, CDC42EP3, GPBAR1, POLR3D, NANOS1, TESC, TRANK1, BTAF1, GPR149, TAC1,
LTBR, LHX9, IRAK3, ITGB8, PITPNM2, DRD3, CRYBG3, FLRT3, MRO, WDPCP, PRSS46P, ADRA2C, GDF1, GNG7, ZC3H11D, MRPS33, IL2RG, KCNA5, HNRNPC, SLC22A1, SNX25, SMARCD3, CALR3, LLPH, RASD2,
SMYD1, PDZD8, MYT1L, DNAJB4, CUX2, ERBB4, WDR37, TMEM88, SPATA6, TSLIG1, NDUFAF4, PTGES, MAP2K1, CDK19, CYP3A7, EFHC1, MRTFA, SMPD3, SLC26A5, AP1S1, SIGLEC10, LENEP, LRRK2, PAPOLB, SELE,
ZNF770, PBLD, TCF15, SERTAD2, SMG5, LRRTM3, POLD1, ADORA2A, FLRT1, SPATA13, PSMC3IP, ADCY5, HOXD3, ZMYND8, YLPM1, IL10RB, ZFAT, SLC4A11, UGT2B10, CHMP4C, LZTS3, PARD3, SH2D5, GPR6, SLPI,
DGKH, CHD3, ADAMTS9, CREM, LIPI, SMIM8, CSMD3, PCDHGB3, TET2, SNIP1, SESN3, TCF20, GARIN1B, ADGRL3, SRPX, GSG1L, GCAT, PPP1R7, SLC29A3, TRRAP, PDE6A, INHA, ZNRF1, SOST, SLC39A2,
LIME1, DMRTB1, ACTL7A, ARG2, SPATA2L, ATF1, TEPSIN, B3GNT2, VRK2, GDNF, ACTR3, MYO1B, ACY1, SIPA1L1, GUCY2D, GPR88, GNAL, RIC8B, GPRIN3, CLIP4, PDYN, PAPOLA, NSG1, H2AC4, FKBP1A,
CBR3, CCDC59, CNGA1, SYTL5, SYDE2, CWC27, GNB5, ZSWIM6, CHTF8, SUN2, NDC1, GNRH1, CCKAR, CHMP1B, KIAA0232, CHAD, TIAM1, ABLIM2, AGPAT1, SNX3, SYNGR4, HEG1, RBM34, CPA2, CEBPD,
HNRNPDL, VLDLR, CRY2, TRPS1, CYP11A1, ANKS4B, AEBP2, DHRS4, SSH2, SFPQ, MRTFB, CPPED1, SMAD4, UTP11, DPY19L3, MTERF1, ZNF827, TBC1D8, ZSWIM9, CCRL2, DNAJB11, RAD21, MST1R, SLC22A24, SLC22A3,
IAPP, PDE7B, TOMM70, ROBO1, TRIM26, ACTC1, TMOD1, DDB2, PIK3C2B, KCNIP2, NTS, PPP3R1, SERTAD4, DEUP1, KIF18A, MRTO4, SERPINA9, ITGAV, ANKRD11, HOXC8, PRRG2, BAZ1A, MSH3, STAR, PICK1,
UHRF1, DGAT2, IL27, REM2, MCCC2, SUFU, TCF21, VWA2, GCNT3, CDO1, DDX5, ZNF217, TAFA3, LHX6, NETO1, PIGA, PPP3CA, CA8, USP28, GABRD, NANP, DRD2, UPB1, QSOX2, PRCC,
KPNA7, PTPN5, ATP2B2, SPEG, PEBP4, BRAF, ADD2, RTBDN, AKAP1, STRIP2, SYNDIG1L, WBP4, RNPEPL1, RPS6KA5, FNBP4, PPP1R9A, SFI1, SCN2B, MCHR1, DMRT1, INO80, CHST2, POLR1G, RAB40B, BCO1,
GAD2, SGCE, KCNJ4, ANK3, SELPLG, FXYD4, KHDRBS1, CXCL13, CSTF3, PTGR1, RARB, DEPP1, ZNF516, ECSIT, GLCCI1, S100A5, GTF2E2, TMEM164, RALGPS2, MACC1, ACTN1, CDK4, ROMO1, TMEM71, HNMT,
C6orf62, NQO1, RGL1, NRARP, SRXN1, LCN12, BCL11B, GRIPAP1, RPS6KL1, FIS1, ASPHD2, SHANK2, BIK, PIRT, ARL11, COMMD1, SDHC, JAK2, STXBP2, RBM18, PPP1R18, HTR2A, TCTN3, ROR2, PIWIL1,
CYRIA, IFNAR1, E2F3, NLGN1, CCDC93, LUC7L2, EPPIN, POU3F4, CMSS1, RIOK2, NAB2, ITGA9, CDX1, BCL9L, AIFM1, RUNX3, DCBLD1, EPOR, RNF126, SLC35E1, ATP8A1, PPP2R2A, PADI4, SNTG2, KYNU,
GORASP1, FYB1, PHF21A, OR10P1, MN1, CETN2, MEF2D, SH3GLB2, ATP6V0D2, ARHGAP10, DLX6, COA8, CCNB1, ARFRP1, NPM2, PHF12, TASP1, ZNF613, FAM110B, HMG20B, MZT1, VIL1, CRACDL, QPCT, SPOP,
SLC1A5, MEIS3, OAF, HTR5A, SH2B2, SALL1, SPRY2, KPTN, SLC35G6, CRISP2, CMTM7, RHEBL1, FXN, SAMD12, TMEM125, PTPN23, RAD17, ERCC8, DDX17, OR1S1, COQ10B, FAM135A, HNRNPU, ARHGDIB, KDM3A,
ZSCAN12, TSHZ1, UTRN, MEP1A, CCDC187, PLEKHA5, MCM3AP, STK32C, CTU1, SFTPD, GCLC, PCP4, ACTL6B, RGS20, CALN1, VWC2L, FASLG, NUP43, CTSE, IPPK, EPHA6, HSPB7, ZGPAT, RUNX1T1, DPEP1,
VRK1, DCAF13, PDE11A, HOXB1, ADCY4, HRAS, KIF6, GPR26, RPAP2, PHYHIP, SMURF2, KDM5B, VPS37A, ITGA5, CATSPERD, IGF2BP3, EAF2, SREK1, XRCC1, RPS6KA2, ASPN, DCPH1, CAPN9, TWF1, JPH4,
XRCC2, RUBCNL, SSBP2, CCDC106, MEIS2, PHKA1, PLCL2, STK11IP, TMCC3, PPP1CA, TMEM253, TSC22D1, RFLNB, DAB1, PALM, TBC1D16, YBX1, SLAMF9, OBP2B, CYP46A1, PHLDA1, BTG3, SPRYD4, NFE2, RBM26,
SNX20, MALT1, UNG, FBXO8, BRWD3, DHX40, RIOK1, JADE1, ACAP3, TAF4, CLDN10, LMCD1, ETF1, HACD2, ZNF335, HEY1, RFC1, ZNF638, HABP4, SRCAP, GBP7, PSMD10, AMD1, KPRP, HAUS4,
CD2, RHPN2, ZNF672, CABP5, TNFRSF17, TMA16, UBQLN4, NPHP1, CCDC9B, AZGP1, ZNRF2, WASF1, WSCD2, WNT8A, SPATS1, CPNE5, KCNQ5, TIMM10B, NADK2, ELFN1, SERPINA1, OPRK1, ISL1, APOF, SHKBP1,
DISC1, KCNE4, RWDD2B, PGM3, AVEN, B4GALNT2, ICOS, EIF6, SEC14L3, RABL3, TBPL1, ZC3H11A, SLC25A26, CLHC1, BAIAP2, CDHR3, TNFAIP6, ABHD2, MELTF, POU2AF1, KIF2C, SETD2, GMNN, CHMP2A, ZPR1,
GNB2, RRAGD, DPF1, SGCA, ST8SIA3, CDCA8, CFAP96, ATL2, FGF14, FBXW4, HABP2, MRPL27, TEX46, MAGEB16, AZI2, ANKMY1, RAD51AP1, FAM50A, SNX11, AAR2, LRRC2, TIFAB, SLC2A13, FAT3, MEGF10,
GPR65, MC4R, F2, ADGRD1, PDE9A, LRRC8E, TMEM38B, PP2D1, IFT56, UQCRC1, GBP3, FHIP1B, RAD54L2, KDM8, H2BC17, BFSP2, MYF6, PLAC1, HAS1, IBTK, RPS13, KDF1, DBN1, TTC29, DOCK5,
CACNG3, SRD5A2, SPESP1, DOT1L, TSLIG3B, SLC31A2, NAV2, TMEM91, PELI1, PMEPA1, PPP2R5D, DOCK3, CNOT11, ZNF148, FCSK, SOWAHA, AFG3L2, SLC25A32, LCK, CXCL14, CELF2, MACROH2A2, TCF23, CHUK

Low expression (739):
MAGEH1, SLC46A2, TFAM, NSUN6, DDX3X, IFTAP, ZBTB42, NTRK3, GLIS3, PCDHGA2, SLC2A8, UQCR11, ZBTB4, LAPTM4A, RAB3D, SERPINA3, RAB44, SLC37A2, NAP1L3, BOLA1, CLK3, CLK1, PRDM6, ULBP1, CD93,
POLH, ATP10A, AIFM3, TUT4, CRLS1, SDCBP, FGF16, SLC9A9, GZMA, PSMA5, CCT8, MOCS3, FAM161B, CRKL, LRRC36, IFT81, TUBD1, ANXA11, ANLN, USP53, CLEC11A, PRDM5, BACH2, PID1, BCAT1,
AKTIP, ATP6V1G2, GNAS, TMT1A, NPDC1, DMAC2L, ELAVL1, PHYKPL, KRT32, HEXD, SELENON, SCNM1, CMAS, EXD1, NOL4, EFNA5, PKDREJ, WSB1, KIFAP3, SCARB2, PSME3IP1, TRIM3, BEST1, ANKH, ZEB2,
RAB5C, EPB41L4A, SYNJ2, MPDZ, ODF2, KLHL22, HTRA2, DSTN, PDPN, WDR41, PIK3C2A, FGF13, DES, NARS1, DYDC2, SOX5, ACAD9, SLC22A15, EDIL3, USP35, PHKB, ITSN1, CLEC1A, ADAMTSL2, MARCHF11,
OTOS, GRM2, AKAP13, FAM234A, AIF1, PRPF40B, DHRS9, RRAGC, DYRK2, VIT, RDH16, NRN1, RHBDL1, THY1, RAB4B, PFKL, AASS, CXCL6, ZMAT2, DDX19A, THBS4, OTOA, PIGH, TBCE, TUBAL3,
TMEM150C, YWHAQ, POLR2A, PUS7L, LTN1, PEX5L, LIMK1, CAPNS1, CAST, BRDT, GPM6A, DOCK9, LHFPL6, GPR183, SMCO1, PFDN2, SEPTIN7, STX3, JADE3, MARS2, CASKIN1, HDX, DAP3, ATP6V1A, CACNA1G,
ADAMTS2, SYT5, PLCE1, TMEM59L, SNX31, CHGB, EFTUD2, FAM217A, RWDD2A, GLB1, LRRC71, TYW2, KLC1, RUSF1, WWOX, SLC40A1, LSAMP, LIG3, EGFLAM, CHRNB3, PCNA, DCN, VIPR2, SLC35B1, AXDND1,
BCAP31, PLA2G7, INSIG1, IGFBP5, RIMOC1, FNDC8, ZFYVE26, ABHD8, CYBC1, CDK5RAP2, DECR2, FXYD5, COL5A3, LMNTD2, FBXL17, PLA2G12A, CNGB3, HOXD13, ZNF567, KHDRBS2, ANGPT4, CD82, TMEM25, RABAC1, SNAPC3,
SCML4, GLS, CNN3, FZD10, TSPAN14, ACOT4, XCR1, KITLG, PCDHGC4, ZNF566, FASN, SPTLC2, HES3, SGPL1, GGA3, ACSL6, KCNJ6, RPP25, CXorf65, CDK6, NFATC2IP, NR5A1, LY6G5B, RPS10, NUDT14,
GPR179, NOL10, CHRD, PKD2L1, ASTN2, HAS2, SERPINB12, RSAD2, HOXD4, LY6E, IFT46, MICALL1, STARD4, ZDHHC5, GPRASP1, ZDHHC21, CADM3, DNAJC6, CD63, BICDL1, LMO4, VAPB, RING1, TMEM145, TTLL5,
KCP, C1orf56, SLC13A2, NCKIPSD, PREP, NEO1, FEZF1, SAT2, SYBU, MAST1, IPO5, ACO2, ADAM30, SLC22A4, KLHDC2, TLE6, LY75, NKAIN2, CTBP1, WDR77, BACE1, PPM1A, MYBPC1, ELP1, KLHDC3,
YPEL4, C12orf71, TAF9B, CACNG1, BEND6, MTREX, RGS5, IFNGR2, IQCK, PAQR6, SQLE, MEDAG, NDUFS3, TMEM229A, ETS1, KLHDC10, CEP170B, ADRM1, EMP1, PGAP4, CMTM2, RELL1, SPATC1L, OR51S1, ATAD2B,
CCDC157, BLOC1S1, RHBDF1, IBA57, ZNF395, GNS, MAPK13, STMN2, DENND2B, APAF1, MAPK11, PTER, SEMA4A, TRPV1, PKP3, SYCE1, STARD5, TRPC4AP, NFIX, OR10S1, ALDH7A1, NCALD, ZNF519, NDUFC1, ZBTB41,
RBM11, HK1, SEPTIN2, OPN1SW, JRKL, ADAM9, KLRB1, THEM4, POP4, TIE1, TFRC, STK25, HOXD8, TMEM39A, NUP133, TEDDM1, SLC8A1, SSUH2, KCNC2, CLDN9, TARS1, UGT2A1, TUBA3E, CNRIP1, GLB1L3,
ODAM, C21orf91, IFT122, A4GALT, SDHA, IGSF5, SLC38A12, NDNF, TFF3, ABRA, QNG1, HSP90B1, ANKRD22, GRIK1, ZNF846, PRPSAP1, KIF5A, TAB3, TAFAZZIN, SYNJ1, WNT5B, BIRC6, PAX7, CATSPERZ, DAP,
CATSPER2, DIP2A, MATN3, ABCG8, CDH22, FAM8A1, MAP7D2, SMAD7, USP25, STK31, CDAN1, MANBA, NECTIN3, LAMP1, FGF23, SLC26A1, SLC6A17, ZMAT4, NCF1, KRT6B, RTKN2, MAFK, VEPH1, MRPL22, HEATR5A,
RDH14, OS9, RBM15B, AKR7A2, EHMT2, EBF3, SLC2A6, STRBP, FGGY, ADORA3, WNT7B, NFE2L1, SPARCL1, POLR2F, ITCH, TMEM242, INTS11, ABLIM1, SRL, ARL8B, MED19, PAQR8, IQSEC1, RIMS4, SPMIP9,
TMEM108, SPATA21, AK4, SPAG5, IFT54, CNNM2, TMEM97, PCYOX1, CEP128, JAM3, HSD11B1, SREBF1, NOD1, GSC2, MAEA, FTMT, GPRC5C, DAND5, SHC4, STAT6, SEPTIN9, AGRP, RAVER1, NME5, MALL,
FXYD7, FZD4, NDOR1, CCN2, TAF1, CD55, ZFP82, RHOA, SEC24D, PSME3, SLCO1B3, CRIM1, NPRL3, PDE5A, PSMB4, CXCL3, HDDC2, ALDH4A1, ZNF595, OLFM1, RNF224, REST, HOXA5, GZMK, XBP1,
EPHB3, KLHL14, CCDC80, IQCJ, TYW5, BHLHE23, CPD, PSMC1, TPMT, COG7, COG5, GLRB, USP42, NTM, VAMP5, RRAS2, PCID2, ATP7B, TOLLIP, RIDA, CFAP221, NR2E3, DMXL1, NDE1, ZBTB14,
PPARG, RFTN2, HGH1, SSNA1, SLIT2, GPR176, SRSF11, PRDX1, CNMD, TC2N, GRM8, PIGV, C14orf93, TEAD1, ADTRP, ACSL1, AGPAT4, RPS6KA1, MKRN2OS, FSIP2, PGM2L1, ARHGAP5, MAVS, IL36A, CD300LF,
NYAP2, NAP1L4, INTS8, NCAPG, FEZ2, COL4A1, OR51I2, PTDSS1, CCNT2, SETD5, GBE1, POU2AF3, SLC39A9, C2CD2, TRPV4, ACE, CEP15, IL10RA, SLC15A4, ATE1, USP49, FLT3, SLC4A8, CABLES1, DKK3,
CRACR2B, TRMU, IHO1, DOK4, ZCCHC2, KIF1A, OTOP2, BCAS1, ELOVL7, JAK3, TBKBP1, GINS1, VAV2, ANKRD34C, MAP3K14, RASSF6, RHBDD1, SCAND1, RASA4, COL19A1, GTPBP8, XRRA1, RWDD3, TULP4, ZFTA,
HUS1B, RIPPLY2, PI4K2A, COX7B, LMTK1, RUVBL2, NEDD9, AQP11, PNLIPRP1, CIB2, NCCRP1, PPFIBP2, AKAP7, CDC25B, MMAA, TBC1D24, SALL3, H3C8, LYZL1, GRP, RNF6, CYP4F2, PLCXD3, PREB, ARMC3,
NAV1, ANGPT1, RAB33B, VAMP3, ERI1, OAT, ZNF226, RABGAP1, WDR91, CREBZF, ANO10, KIF5B, PROX1, JAG2, KNDC1, COL4A6, CTPS1, GRIA4, YWHAH, SLC28A1, UMPS, ADIPOR2, ZFP91, ADCY8, GRID2IP,
PPARD, CNTN4, CRB1, HOXB8, CAMK1, MED12L, DNM1, ADAM15, SNX32, FLT1, DHDDS, SHPRH, USP22, SIN3B, CTSV, CXCL2, LRP8, DIAPH3, UTP3, PPP2R1A, CCDC154, PTPN18, MIPOL1, GATAD1, CCT6A,
MTRR, LYRM9, TNNT2, ASTL, ADPRH, SLC2A2, SRP54, RPL28, NFIB, MTCH2, PSMB7, NCOR2, NUDT7, BLTP3A, WIPI2, ETFB, ZFP90, TMEM232, FDX1, KANSL3, RPL4, HSPD1, TBC1D1, ERP44, CCDC138,
CTIF, HES1, NRSN1, MAGED1, EVA1C, ETNK2, EIF3K, WDFY4, NFASC, ATG4B, UTP14C, CNOT6, NBEAL2, ALDH3A1, CSF1, STARD7, NME2, RIC3, MAP10, ZBTB6, DYNC2H1, PTCRA, ITPK1, NOP56, PRORP,
TEX44, RXYLT1, INHBB, HIPK2, OR1J1, NPR2, RBFA, ATAD3A, CTTN, LEPR, ZNF711, ADGRG7, COL12A1, MSN, ESR1, UBE2J1, TPCN1, TPI1, KIAA0930, ESS2, UBXN11, S1PR3, TRIM66, ATP6V0A1, SLC7A13,
SLC11A1, ADGRG6, COA4, ZRANB3, PSMB2, ZNF354B, FGFR2, MATR3, HOXA6, CYTH3, TTC19, FPGT, ZNF655, FBXL5
